GO term: isocitrate dehydrogenase (NADP+) activity
Species: Canis lupus familiaris
Database: Gene Ontology annotations
Description: Catalysis of the reaction: isocitrate + NADP+ = 2-oxoglutarate + CO2 + NADPH.
Identifier: GO:0004450
Synonyms: isocitrate (NADP) dehydrogenase activity; isocitrate (nicotinamide adenine dinucleotide phosphate) dehydrogenase activity; isocitrate dehydrogenase (NADP) activity; isocitrate dehydrogenase (NADP-dependent) activity; isocitrate:NADP+ oxidoreductase (decarboxylating); NADP isocitric dehydrogenase activity
Parent terms: is a isocitrate dehydrogenase [NAD(P)+] activity
Aspect: molecular function
Evidence codes: IBA biological aspect of ancestor; IEA electronic annotation

Genes annotated directly (2):
- IDH2 (isocitrate dehydrogenase (NADP(+)) 2): enables, IEA; IBA
- IDH1 (isocitrate dehydrogenase (NADP(+)) 1): enables, IEA; IBA
